# Betazole Action Pathway

Organism: Mus musculus
Source: PathWhiz, Enrichment Map gene sets
Note: members projected from human orthologs

Genes (9):
Cckbr, Sstr4, Ca1, Chrm3, Atp4b, Sst, Atp4a, Hrh2, Gast

Identifier: PW000713
